# regulation of striated muscle cell differentiation

Organism: Homo sapiens
Source: Harmonizome dataset GO Biological Process Annotations 2025
Set type: biological process
Association: gene-biological process associations from curated gene annotations
Measurement: association by literature curation

Any process that modulates the frequency, rate or extent of striated muscle cell differentiation. (Gene Ontology, GO_0051153)

Genes (7):
- DMPK (DM1 protein kinase)
- HDAC5 (histone deacetylase 5)
- HDAC9 (histone deacetylase 9)
- LOC102724428 (salt inducible kinase 1B (putative))
- MESP1 (mesoderm posterior bHLH transcription factor 1)
- NRG1 (neuregulin 1)
- RBM24 (RNA binding motif protein 24)

Link: http://amigo.geneontology.org/amigo/term/GO:0051153
